Organism: Homo sapiens
Source: PTMsigDB
Category: kinase substrate sites from in vitro kinase-to-phosphosite screens

Substrates and sites (34):
- ACSS2 (acyl-CoA synthetase short chain family member 2): S30
- ATF2 (activating transcription factor 2): T69; T71
- ATF7 (activating transcription factor 7): T51; T53
- CAMSAP2 (calmodulin regulated spectrin associated protein family member 2): S1292
- CCDC86 (coiled-coil domain containing 86): S91
- CDK13 (cyclin dependent kinase 13): S383
- CHAF1B (chromatin assembly factor 1 subunit B): S410
- CHERP (calcium homeostasis endoplasmic reticulum protein): S815
- CLASRP (CLK4 associating serine/arginine rich protein): S499
- CNOT12 (CCR4-NOT transcription complex subunit 12): S601
- DDX1 (DEAD-box helicase 1): S481
- DNPH1 (2'-deoxynucleoside 5'-phosphate N-hydrolase 1): S169
- EPRS1 (glutamyl-prolyl-tRNA synthetase 1): S885; S886
- FADD (Fas associated via death domain): S194
- FIP1L1 (factor interacting with PAPOLA and CPSF1): T420
- FLNA (filamin A): Y2371
- FOXK1 (forkhead box K1): S445
- GIGYF2 (GRB10 interacting GYF protein 2): T382
- GTF2F1 (general transcription factor IIF subunit 1): T389
- HNRNPA3 (heterogeneous nuclear ribonucleoprotein A3): Y338
- LIMCH1 (LIM and calponin homology domains 1): T56
- LSR (lipolysis stimulated lipoprotein receptor): S337
- MAP3K2 (mitogen-activated protein kinase kinase kinase 2): S164
- NFATC3 (nuclear factor of activated T cells 3): S165
- PDAP1 (PDGFA associated protein 1): S60
- PHACTR4 (phosphatase and actin regulator 4): S101
- POLR2A (RNA polymerase II subunit A): S1913; S1920; S1878; T1885
- RBBP6 (RB binding protein 6, ubiquitin ligase): S820
- SRRM2 (serine/arginine repetitive matrix 2): S1648
- STRIP1 (striatin interacting protein 1): S335; S339
- TMPO (thymopoietin): T164
- TOMM70 (translocase of outer mitochondrial membrane 70): S91
- WNK1 (WNK lysine deficient protein kinase 1): S1014
- ZRANB2 (zinc finger RANBP2-type containing 2): S307

Kinase: MAP2K4 (mitogen-activated protein kinase kinase 4)
